Organism: Rattus norvegicus
Source: miEAA, Cellular miRNAome Highly expressed mature

microRNAs (10):
rno-let-7c-5p, rno-let-7f-5p, rno-miR-141-3p, rno-miR-181a-5p, rno-miR-191a-5p, rno-miR-205, rno-miR-21-5p, rno-miR-22-3p, rno-miR-27a-3p, rno-miR-30a-5p

microRNA set: Highly expressed in Nasal epithelial cell
